normal transcription regulatory region sequence-specific DNA binding during cellular response to phosphate starvation
Schizosaccharomyces pombe, PomBase single-locus phenotype annotations

A molecular function phenotype in which occurrence of DNA binding at a transcription regulatory region by a gene product is normal (i.e. indistinguishable from wild type) during a cellular response to phosphate starvation. The relevant gene product may be encoded by the mutated gene, or by a different gene.

Identifier: FYPO:0003200
Synonyms: normal sequence-specific DNA binding at transcription regulatory region during cellular response to phosphate starvation; normal transcription regulatory region binding during cellular response to phosphate starvation; normal transcription regulatory region binding during phosphate starvation
Parent terms: is a normal transcription regulatory region sequence-specific DNA binding

Genes whose perturbation gives this phenotype (1):
- csk1 (cyclin-dependent kinase-activating kinase Csk1): csk1delta (deletion, Chromatin immunoprecipitation experiment) PMID:23231582
